Organism: Homo sapiens
Source: Harmonizome dataset GWASdb SNP-Disease Associations
Set type: disease
Association: gene-disease associations by manual GWAS curation
Measurement: genetic association by data aggregation from genome-wide association and other genetic association studies

Genes (53):
IL33R, CCHCR1, IL18RAP, IL18R1, SLC9A4, IL23R, SLC9A2, OTUD3, FCGR2A, IL1R1, CARD9, IL36R, NR5A2, APEH, GNA12, PUS10, INAVA, IL10, TTL, NFKB1, DAP, TNFSF15, LSP1, RTEL1, CCNY,
PTGIR, GPR35, MST1, PARK7, BSN, NKX2-3, SFMBT1, MAML2, GSDMB, TCF4, ZFP90, PLCL1, IL17REL, IL7R, DENND1B, IL26, ADAD1, UBE2L3, HDAC9, CIITA, BTNL2, SATB2, LAMB1, CACNA2D1, FOS,
PLCG2, DSCAM, ESRRG

Set: colitis
Inflammation of the COLON section of the large intestine (INTESTINE, LARGE), usually with symptoms such as DIARRHEA (often with blood and mucus), ABDOMINAL PAIN, and FEVER. (Experimental Factor Ontology, EFO_0003872)
Link: http://jjwanglab.org/gwasdb/gwasdb2/gwasdb2/go_trait/DOID:0060180
